Abnormal Interventricular Septum Morphology MP:0000281
Mus musculus, Enrichr library MGI Mammalian Phenotype Level 4 2024

Set type: genes associated with a phenotype
Resource: http://www.informatics.jax.org/

Genes (58):
Adgrg6, Il6, Hexim1, Pbrm1, Ackr3, Pitx2, Igf2r, Baiap2, Ptpn11, Vcam1, Ccn3, Ift140, Naca, Dnmt3b, Gys1, Hand1, Ppp2r5c, Des, Nos3, Fkbp1b, Loxl2, Sox4, Nodal, Vcan, Fgf15,
Smarcd3, Egln1, Pax3, Vegfa, Ltbp4, Ccn1, Hand2, Scube3, Dhrs3, Ssr1, Tab1, Epo, Tbx1, Jarid2, Thbs1, Pip5k1c, Ppp1r13l, Osr1, Epor, Gja1, Cxcr4, Grk2, Nfatc1, Ly6e, Bmpr2,
Casz1, Hat1, Gata4, Cited2, Klf3, Nipbl, Pdpn, Rxra
